Gene list: A204
Species: Homo sapiens
Database: Harmonizome dataset GDSC Cell Line Gene Expression Profiles
Set type: cell line
Association: gene-cell line associations by differential expression of gene across cell lines
Measurement: gene expression by microarray

High expression (445):
BMP6, TFB1M, TIAM2, PENK, ALDH8A1, PTPA, GRIA2, NOX3, TBCA, SIDT2, ICAM5, PRND, CRH, MMP16, ITGA10, PEG3, TSPYL2, HGF, VGLL4, HYAL2, AMPD2, FGFR1, TRPM3, GPR3, COL11A1,
EDN3, TARBP1, FAM86C1P, NRN1, KCND1, UBTD1, ATN1, HHLA2, SORBS2, HSPG2, COL9A2, OLA1, KIF13B, TRDN, DCLK2, WWP2, HPD, CCKBR, IFT57, RSU1, TANC2, SLC4A7, PITPNC1, SHOX, DIXDC1,
SIL1, NDFIP1, MEOX2, KAZALD1, NID1, PEMT, COMMD1, CECR7, OPRD1, MMUT, LAMC3, MGP, CELA3B, MAST2, TMEM161A, CNTNAP1, MYBL1, SCG2, SHC1, DUSP21, SP3, KCTD13, RPS9, CHST10, TOB2,
TBX2, TRMT1, NOMO2, IGF2BP2, PCDH1, ENTPD6, TSPO, MYH15, DLK1, ZNF467, ART4, APP, NPR2, CA11, MPPED2, FMNL2, CHRNE, UNC5C, COL9A1, CCDC87, MNT, P3H1, APLP2, CDH8, LRIT1,
KREMEN2, ADGRL1, HRC, SCRG1, GRIP2, PAPPA, NAB2, FARS2, PRMT3, PACSIN3, CUL4A, COL11A2, BTD, ID3, SCAP, PRKG1, GRIK1, PTK7, SERPINH1, CAPN15, SUSD5, ASMTL, HOXB8, DPH5, ERCC1,
HOXC8, RTN2, ALG13, NPTX1, BEAN1, MAN2B1, ITIH5, LAMB2, PPIB, CKAP4, FKBP11, SERTAD3, NOTCH4, CA1, AMMECR1, TNC, PES1, LAMA2, PART1, TTTY1, CUBN, THBS3, H3C1, FBXO11, LRFN3,
BAALC, DGKB, CARM1, IPO7, MYBBP1A, IL13RA1, ZIM2, PCGF1, EEF2, RAPGEF2, KRR1, LPAL2, NUFIP1, GPC6, NAA10, NF2, DNPEP, ABTB2, FAU, BTBD9, ME3, DIRAS2, SIX1, TRIB1, MIER2,
SLC25A22, LMCD1, KCNA4, STK32B, RABGGTB, TUBGCP4, LDB1, TNFRSF1A, ZNF593, GBX2, MTA1, CACNA1A, CCT8L2, UROD, TMEM121, NOC3L, MYO9B, JUND, RPL14, IL11RA, MRPL44, EPHB4, RPS10, EGFL7, QPCTL,
SSR4, NME4, FHIP2B, PLOD1, JAM2, GSN, CLEC11A, NKX2-5, PLEKHA4, ZNF639, CHD9, PPFIBP1, IL1RAPL1, SRM, CHPF, CNOT2, PLD2, GTF2F1, SLC10A1, RPL37, IL36R, HTR6, MRTFA, CDK19, SEC11A,
OXTR, ANKRD53, NAP1L1, IL18R1, HABP4, ZNF446, PLTP, GYG1, IRF2BP1, CBX6, GABBR1, NEBL, FKBP8, RYR3, SORBS3, EMC1, PAM16, SERPINB6, ALDOAP2, DIMT1, EXTL1, GNAS, MARK4, RPL27A, LXN,
SLC19A1, FKBP10, LPGAT1, INSL6, SLC22A17, IL12RB1, SNX9, EGR1, MTRF1L, ZNF221, ZMYND8, EIF3L, ATP5F1E, LAMP1, NOVA2, NOL6, ADCY3, CREM, SNAI2, ADRB1, TNS2, EMID1, FNDC3A, GPD1, WLS,
MBL2, AKAP6, IL1R1, NOTCH3, AOC2, CORT, SLC9A5, RFC3, TONSL, LOC650293, NPM3, VCL, TGFB3, RAB40A, EGR4, SLC8A2, PRDX4, TOMM40, TBXA2R, RPS14, RPL29, RPUSD2, B4GALT2, THSD4, PDCD11,
MUS81, CCL25, TNNT1, SLC25A15, PIAS3, TRIP6, PLCD1, DKKL1, LHX1, RPS4X, GUCY2F, FBXO2, DLX2, PDIA6, ADAMTS6, MAN1B1, TAOK2, IRF3, GPR68, CEACAM3, SOCS2, RPS20, LTBP4, PIGZ, RIN1,
SMOX, DFFA, RAB13, RPS19, PGLS, NPAS3, ZNF500, LLGL1, PDIA5, MRPL39, RNF2, KIR2DS4, POLR1E, ASIC4, PKIG, PC, FAM107A, RPL15, SOX14, PLD3, QTRT1, RPS29, RXYLT1, FGD1, GSTM2,
COLQ, PCSK1, ELK1, POLR3D, TLCD3A, RPL27, ABCG4, RPLP2, MATN1, BCORL1, ODF2, DGCR5, TENT5A, P3H4, PCK1, NENF, CIC, CHRNG, DCHS2, CRYBB1, MOGS, KRT9, ZXDB, TNFSF18, POM121L9P,
G6PC3, KANK1, TEX13A, KDM6B, CAMTA2, ROBO1, HDAC5, TIMP1, TMEM41B, BARX1, RPS13, AMHR2, RPL3, OR2F1, CLUH, GRM2, CLCN2, RDH8, CYLC1, PCOLCE2, TRHR, ATOH1, NFATC4, CA14, RPL36,
STAB1, SLC25A17, LENEP, SCN11A, RPS15A, TAS2R13, SNAPC2, SGK1, RPS11, SERPING1, BICRA, RHAG, TBC1D17, SMPD1, RPS25, IGFBP6, WDR3, IDUA, PSAP, HEATR1, HCRTR2, KCNV2, PPRC1, WNT1, TRO,
PRKCSH, SLC75A1, TSPAN4, HK3, CYP11A1, GARNL3, EDDM3B, GCM1, NCAM2, ANKRD28, ALDOB, TNFRSF10B, TNFAIP3, FJX1, GZMM, TTLL1, CELSR3, TBL1X, ITPKC, OTOF

Low expression (184):
PGD, ZNF281, PCYT1A, ABHD5, ISOC1, H2AZ2, CMAS, CD46, ARHGAP26, AP1S2, OXR1, MRPS7, ARL6IP5, PPP2CA, RC3H2, TOLLIP, CALM2, KIDINS220, KAT2B, GRK2, UBE2L3, CD58, SLC30A1, HMGB3P1, CREB1,
YWHAH, POP4, KIF1B, ZNF224, CYB5R4, STK4, PIK3CB, SRP9, KLHL12, TCTA, BMP8B, ENSA, GPX3, ZBTB25, HAGH, IGF1R, MOSPD1, AFF1, UBA5, CNBP, OAZ1, ATAD2, C1GALT1, MACO1, XRCC5,
DCTN3, POLR2K, PPP1R7, OXSM, SFXN1, PPP1CB, KPNA4, ZSCAN16, KLHL26, COQ3, XIAP, SMARCB1, SNRK, SPOP, KIF18A, MRPL48, BRAF, NDUFB3, PRDX3, DKFZP586I1420, GABARAPL2, GFOD1, CDK17, HAUS6, POP5,
DNAJB6, TDP2, SNRNP40, ICA1, TNIK, CNOT4, SPIDR, CFTR, PHC3, SLC25A4, ITCH, CCDC14, SCRN3, COMMD10, SH3GLB1, ITGAE, TFIP11, MAPK9, ADAM22, GLRX3, PARP8, PSMC3, GCC2, PSMC5, NNT,
PPP3CA, H1-4, EXOC4, EIF5, MRPL13, SDHA, BMAL1, PADI1, STK17A, AIFM1, TRIP4, GPALPP1, P4HTM, ATP13A3, STAU2, SIPA1, PEX2, SLC2A5, VAV3, RIT1, CTSC, PHKB, FBXL18, GMNN, GLUD1,
LEPR, NIPSNAP2, DDX1, HNRNPH2, ARPC3, CAPZA2, GTF2B, F11R, PDLIM5, MAPK14, TSNAX, ADNP, EIF4G2, FBXO34, FDPS, RPA2, DEPTOR, RPA3, TDRD7, NDUFA5, SUPT4H1, COX7B, ARMC1, SELENOF, PSMA2,
PLEKHA2, SELENOT, IK, COX17, DLD, RPH3A, OR2B2, NAT1, BPNT2, ABLIM1, ZBTB39, MAP2K1, GCH1, CHD7, WDR26, KMT5B, NAA15, CENPC, CD55, DNAJA2, SOX4, THRAP3, TMEM50B, RTN3, TLK1,
SNX1, ATP6V1D, WAC, DOCK4, ECT2, API5, TP53BP2, H3-3B, BCAS2
